Scott syndrome
Homo sapiens, Enrichr library Rare Diseases GeneRIF ARCHS4 Predictions

Set type: genes associated with a disease
Resource: https://www.ncbi.nlm.nih.gov/gene/about-generif

Genes (200):
ABCC4, ABLIM3, ACRBP, ACSL4, ACTN1, ADAM9, AKAP19, ALDH4A1, ALOX12, AMBP, ANO6, APLP2, APOH, AQP10, ARHGAP18, ARHGAP6, ASGR2, ATP13A3, ATRN, BEND2, BMP6, C2, C3, C4A, C5,
CABP5, CAPN2, CAVIN2, CEMIP2, CETP, CFAP161, CFB, CLEC1B, CLMN, CMPK1, CMTM5, CPD, CTDSPL, CTNND1, CTSA, CXCR2P1, DAB2, DAPP1, DDX11L1, DDX11L10, DDX11L16, DDX11L2, DDX11L9, DSE, E2F6P4,
EHD3, ELOVL7, ENKUR, ESAM, F13A1, FAXDC2, FLNB, FNDC3B, FO538757.2, FRMD3, GAS2L1, GFI1B, GGTA1P, GLYATL1P1, GNG11, GNS, GP1BA, GP6, GP9, GRAP2, GSTA6P, H2AC6, HGD, HSD17B3, IGF2R,
IL13RA1, ILK, ITGA2, ITGB1, ITGB3, ITGB5, ITIH2, ITIH3, KCTD20, KIF28P, KIF2A, KNG1, LAMP1, LEPROT, LGALS12, LIMS1, LRRC32, LSMEM1, LTBP1, LY6G6F, MAP3K7CL, MARCHF2, MAX, MFAP3L, MFSD1,
MGLL, MINDY1, MIR1199, MLH3, MMD, MPIG6B, MTPN, MYH9, MYLK, MYO1B, MYOF, NAT8B, NCBP2L, NCOA4, NDST1, NID1, NOMO1, NOTCH2, NT5C3A, OSMR, P2RY12, PACSIN2, PAH, PANX1, PCGF5,
PCSK6, PDE5A, PDE6H, PDLIM1, PDZK1IP1, PEAR1, PF4, PF4V1, PGRMC1, PKHD1L1, PPBP, PPBPP2, PRKAR2B, PROC, PROS1, PSTPIP2, PTCRA, PTGS1, PTP4A2P2, PTPN12, PTPN18, RAB27B, RAB31, RGS10, RGS18,
RNF11, RP11-1180F24.1, RP11-231C18.3, RP11-578F21.9, RPL23AP7, RRBP1, RSU1, RUFY1, SCGB1C1, SCGB1C2, SDC4, SELP, SERINC3, SERPIND1, SERPINF2, SH3BGRL2, SLC39A14, SLFN14, SMIM3, SMIM5, SMOX, SNTB1, SPOCD1, SPSB1, SPX,
STOM, THEM5, TJP2, TLN1, TLR5, TMBIM1, TMED5, TMEM140, TMEM40, TNS3, TPM4, TRAM1, TRBV7-5, TREML1, TRIM40, TRIP12, TUBB1, VCL, VSIG2, VWA8, WHAMMP2, XK, XXBAC-BPG32J3.20, ZDHHC5, ZNF185
